# Glutamate Metabolic Process (GO:0006536)

Organism: Homo sapiens
Source: Enrichr library GO Biological Process 2026
Set type: genes annotated to a Gene Ontology biological process
Resource: http://www.geneontology.org/

Genes (19):
ALDH5A1, GAD2, GOT2, GLS, DGLUCY, GAD1, FOLH1, NAGS, GGT1, TAT, GLUD2, GCLM, GCLC, GLS2, GOT1, GLUD1, ALDH18A1, GLUL, AADAT
